Compound: 20(S)-PROTOPANAXADIOL
Species: Homo sapiens
Database: DGIdb

Targets (5):
- CASP3 (caspase 3): DTC
- CASP7 (caspase 7): DTC
- CASP8 (caspase 8): DTC
- CASP9 (caspase 9): DTC
- SIRT1 (sirtuin 1): DTC
